1H-(1,2,4)oxadiazolo(4,3-a)quinoxalin-1-one
Homo sapiens, Harmonizome dataset CTD Gene-Chemical Interactions

Link: http://ctdbase.org/detail.go?type=chem&acc=C095284
Set type: chemical
Association: gene-chemical associations by manual literature curation
Measurement: association by literature curation

Genes (23):
- NDUFB8 (NADH:ubiquinone oxidoreductase subunit B8)
- GUCY1A1 (guanylate cyclase 1 soluble subunit alpha 1)
- SOD2 (superoxide dismutase 2)
- GSK3B (glycogen synthase kinase 3 beta)
- MDM2 (MDM2 proto-oncogene)
- CDKN1A (cyclin dependent kinase inhibitor 1A)
- VASP (vasodilator stimulated phosphoprotein)
- HMOX1 (heme oxygenase 1)
- UQCRC1 (ubiquinol-cytochrome c reductase core protein 1)
- PPARGC1A (PPARG coactivator 1 alpha)
- BAX (BCL2 associated X, apoptosis regulator)
- TFAM (transcription factor A, mitochondrial)
- COX4I1 (cytochrome c oxidase subunit 4I1)
- APP (amyloid beta precursor protein)
- GABPA (GA binding protein transcription factor subunit alpha)
- CASP3 (caspase 3)
- CREB1 (cAMP responsive element binding protein 1)
- ADNP (activity dependent neuroprotector homeobox)
- XIAP (X-linked inhibitor of apoptosis)
- GUCY1B1 (guanylate cyclase 1 soluble subunit beta 1)
- GNRH1 (gonadotropin releasing hormone 1)
- NRF1 (nuclear respiratory factor 1)
- TP53 (tumor protein p53)
